# PDZ domain binding

Organism: Sus scrofa
Source: Gene Ontology annotations
Aspect: molecular function
Evidence codes: IEA electronic annotation

Binding to a PDZ domain of a protein, a domain found in diverse signaling proteins.

Genes annotated directly: enables, IEA (50):
- ABTB3 (ankyrin repeat and BTB domain containing 3)
- ACOX1 (acyl-CoA oxidase 1)
- ACVR2A (activin A receptor type 2A)
- ADAM17 (ADAM metallopeptidase domain 17)
- ADGRB1 (adhesion G protein-coupled receptor B1)
- ADRB1 (adrenoceptor beta 1)
- ARHGAP29 (Rho GTPase activating protein 29)
- ARHGEF16 (Rho guanine nucleotide exchange factor 16)
- CADM1 (cell adhesion molecule 1)
- CCDC88C (coiled-coil domain containing 88C)
- CFTR (CF transmembrane conductance regulator)
- CIT (citron rho-interacting serine/threonine kinase)
- CLCN3 (chloride voltage-gated channel 3)
- CLDN16 (claudin 16)
- CNTNAP4 (contactin associated protein family member 4)
- CRIM1 (cysteine rich transmembrane BMP regulator 1)
- CXADR (CXADR Ig-like cell adhesion molecule)
- F11R (F11 receptor)
- FZD1 (frizzled class receptor 1)
- FZD2 (frizzled class receptor 2)
- FZD3 (frizzled class receptor 3)
- FZD7 (frizzled class receptor 7)
- FZD8 (frizzled class receptor 8)
- GNG5 (G protein subunit gamma 5)
- GPR37 (G protein-coupled receptor 37)
- GRID2 (glutamate ionotropic receptor delta type subunit 2)
- KCNJ4 (potassium inwardly rectifying channel subfamily J member 4)
- KIF14 (kinesin family member 14)
- LLGL2 (LLGL scribble cell polarity complex component 2)
- LNX1 (ligand of numb-protein X 1)
- LNX2 (ligand of numb-protein X 2)
- LPAR2 (lysophosphatidic acid receptor 2)
- MAP2K2 (mitogen-activated protein kinase kinase 2)
- ME3 (malic enzyme 3)
- MUSK (muscle associated receptor tyrosine kinase)
- NKD1 (NKD inhibitor of WNT signaling pathway 1)
- PDZK1 (PDZ domain containing 1)
- PLEKHA2 (pleckstrin homology domain containing A2)
- PSEN1 (presenilin 1)
- RAPGEF2 (Rap guanine nucleotide exchange factor 2)
- SDC2 (syndecan 2)
- SGSM2 (small G protein signaling modulator 2)
- SHISA9 (shisa family member 9)
- SLC22A12 (solute carrier family 22 member 12)
- SLC22A4 (solute carrier family 22 member 4)
- SLC22A5 (solute carrier family 22 member 5)
- SSTR2 (somatostatin receptor 2)
- TBC1D10A (TBC1 domain family member 10A)
- TMEM88 (transmembrane protein 88)
- USHBP1 (USH1 protein network component harmonin binding protein 1)

Identifier: GO:0030165
Synonyms: DHR-domain binding; GLGF-domain binding
Parent terms: is a protein domain specific binding
